Seh1-associated complex
Candida albicans SC5314, Gene Ontology annotations

A GTPase-activating protein (GAP) complex that regulates TORC1 signaling by interacting with the Rag GTPase. In S. cerevisiae the complex contains Seh1p, Sec13p, Npr2p, Npr3p, Iml1p, Mtc5p, Rtc1p, and Sea4p.

Identifier: GO:0035859
Synonyms: GATOR complex; SEA complex
Parent terms: is a protein-containing complex
Child terms with annotated genes: GATOR2 complex (5); GATOR1 complex (4)
Aspect: cellular component
Evidence codes: IBA biological aspect of ancestor

Genes annotated directly (2):
- CAALFM_CR01130WA (uncharacterized protein): part of, IBA
- SEH1 (Seh1p): part of, IBA

Further genes annotated to more specific terms (6):
- CAALFM_C304460WA (uncharacterized protein)
- CAALFM_CR08680CA (uncharacterized protein)
- CAALFM_CR10510WA (uncharacterized protein)
- IML1 (Iml1p)
- NPR2 (nitrogen permease regulating protein)
- SEC13 (GTPase-activating protein)
